GO term: protein localization to secretory granule
Species: Gallus gallus
Database: Gene Ontology annotations
Description: A process in which a protein is transported to, or maintained in, a location within a secretory granule.
Identifier: GO:0033366
Synonyms: protein localisation in secretory granule; protein localization in secretory granule
Parent terms: is a protein localization to organelle
Child terms with annotated genes: protein localization to mast cell secretory granule (1); protein localization to T cell secretory granule (1)
Aspect: biological process
Evidence codes: IBA biological aspect of ancestor

Genes annotated directly (1):
- SCG3 (secretogranin III): involved in, IBA

Further genes annotated to more specific terms (1):
A0A8V0ZRY6
